GO term: membrane depolarization during atrial cardiac muscle cell action potential
Species: Bos taurus
Database: Gene Ontology annotations
Description: The process in which atrial cardiac muscle cell membrane potential changes in the depolarizing direction from the negative resting potential towards the positive membrane potential that will be the peak of the action potential.
Identifier: GO:0098912
Parent terms: is a membrane depolarization during cardiac muscle cell action potential; part of atrial cardiac muscle cell action potential
Aspect: biological process
Evidence codes: IEA electronic annotation

Genes annotated directly (1):
- SCN5A (sodium voltage-gated channel alpha subunit 5): involved in, IEA
